Pathway: Lafutidine H2-Antihistamine Action
Species: Mus musculus
Database: PathWhiz, Enrichment Map gene sets
Identifier: PW051946
Note: members projected from human orthologs

Genes (9):
- Cckbr (cholecystokinin B receptor)
- Chrm3 (cholinergic receptor, muscarinic 3, cardiac)
- Sstr4 (somatostatin receptor 4)
- Ca1 (carbonic anhydrase 1)
- Atp4b (ATPase, H+/K+ exchanging, beta polypeptide)
- Sst (somatostatin)
- Atp4a (ATPase, H+/K+ exchanging, gastric, alpha polypeptide)
- Hrh2 (histamine receptor H2)
- Gast (gastrin)
